regulation of epidermal cell differentiation
Canis lupus familiaris, Gene Ontology annotations

Any process that modulates the frequency, rate or extent of epidermal cell differentiation.

Identifier: GO:0045604
Parent terms: is a regulation of epithelial cell differentiation; is a regulation of epidermis development
Regulates: regulates epidermal cell differentiation
Child terms with annotated genes: negative regulation of epidermal cell differentiation (4); positive regulation of epidermal cell differentiation (17); regulation of keratinocyte differentiation (24)
Aspect: biological process
Evidence codes: IBA biological aspect of ancestor; IEA electronic annotation

Genes annotated directly (3):
- KLF7 (KLF transcription factor 7): involved in, IEA
- MAFG (MAF bZIP transcription factor G): involved in, IBA; IEA
- MAFF (MAF bZIP transcription factor F): involved in, IBA; IEA

Further genes annotated to more specific terms (29):
SHOC2 SGPP1 ZFP36 COPS3 SFRP4 NUMA1 KRT84 SRSF6 KDF1 BMP4 ERRFI1 MACROH2A1 MACROH2A2 GDF3 DSG1 DSP CYP27B1 PKP1 TRIM16 OVOL3 EXTL3 PRKCH ZFP36L1 ZBED2 SULT2B1
TNK2 OVOL2 VDR MED1
